microRNA set: tumor necrosis factor-mediated signaling pathway (GO:0033209)
Species: Homo sapiens
Database: miEAA, GO Annotations mature

microRNAs (1):
- hsa-miR-34a-5p
